# BMX (BMX non-receptor tyrosine kinase)

Organism: Homo sapiens
Source: KEA3, GTEx.coexp library
Content: genes co-expressed with the kinase across GTEx samples

Co-expressed genes (300):
MSL3, CD300LF, LILRA2, ALPL, ZNF438, CEACAM4, RNF24, ARHGDIB, RGS18, CPPED1, LITAF, AQP10, CST7, NME8, BST1, RIPOR2, DHRS13, UBXN2B, NCF1C, SAMSN1, PYGL, VNN2, FCGR2A, FGR, SLCO4C1,
ITGAM, FCER1G, RHOG, VSIR, NMI, CLEC12A, NLRP12, NCR1, XKR8, LILRB2, LINC01907, AQP9, SPI1, IGSF6, CSNK1A1L, LINC02285, RP2, GAPT, HCG27, ARHGAP15, TSEN34, HBB, CFP, ZNF467, MPP1,
IL18RAP, USP15, SELPLG, ANKRD55, C1orf162, AOAH-IT1, PLBD1, ST8SIA4, FCGR1BP, MSRB1, RIN3, WAS, RGS19, P2RY13, RARA-AS1, CD33, VIM-AS1, PEAK3, HRH2, APOBR, FBXL5, IL18R1, GPR65, RPS6KA1, AGTRAP,
FFAR3, TLR4, TLR1, RAB32, FYB1, CLEC4E, PTAFR, SENCR, RASGRP4, SP110, GLIPR2, CD53, SLC12A9, RARA, LILRB3, C5AR2, C3orf86P, RIPK3, LINC00937, DOK3, KCNE1, GPSM3, STK17B, CD300C, LINC02908,
NCF4, EVI2B, HCLS1, LCP1, LINC01506, RNF149, ZDHHC18, CLEC4D, ADGRE5, XPO6, IFNGR2, APBB1IP, QTGAL, FPR1, GP9, PIK3CG, IL10RB, LY96, MAPK14, STX11, LILRA5, CARD8-AS1, PRAM1, SLC12A5-AS1, RAB43,
LILRA1, SECTM1, CYTH4, S100Z, CSF2RA, IFITM2, SDCBP, CATIP-AS1, TBXAS1, ADGRE1, THEMIS2, TREM1, GCA, FLOT2, GMFG, MXD3, CAP1, VSTM1, LYN, TLR2, TPK1, C19orf38, HCK, PIRAT1, SNX20,
MCEMP1, SMAP2, AP5B1, ALOX5, ITGB2, TMEM71, VNN1, RAC2, CYB5R4, BIN2, ZNF586, ARSG, GPR141, ZNF230, FRAT1, LINC01270, LINC02649, LINC00528, SIRPB1, MYO1F, MAP3K3, CIDEB, KCNE3, APOBEC3A, C3AR1,
SIGLEC9, CFLAR-AS1, CCR1, VASP, TLR6, NLRC4, ABTB1, CEACAM3, ADAM8, TLR8, CTBS, NCF4-AS1, LINC02289, SRGN, GRK6, LILRP2, PELATON, CCNDBP1, CSGALNACT2, NFE2, NHSL2, MCTP2, ICAM3, JAK3, TUBB1,
SLC22A4, HAUS4, TIPE2, MYD88, HK3, NAIP, PLXNC1, SIGLEC5, CXCR1, SNORD89, CKLF, H3-3A, CLEC4A, FCAR, SIRPB2, NCF2, PGS1, NCF1B, LINC00243, PILRA, FERMT3, FCGR1A, DPEP2, GPR84, SIGLEC14,
BIN3, CASP4, TNFSF13B, NFE4, PROK2, CEACAM21, ARL11, PSTPIP1, MMP9, MKNK1-AS1, S1PR4, TNFRSF10C, ALPK1, SHKBP1, ST20, VAV1, CCNJL, LRRC25, OSCAR, USB1, IMPDH1, TLR5, LAPTM5, JAML, MEFV,
SLC11A1, FGD3, CDA, FFAR2, SLA, CSF2RB, SIGLEC7, IRAK3, KIAA0825, PIK3CD-AS1, TREML3P, FUT7, PPP1R3D, FRAT2, IL17RA, ADGRG3, DYSF, DDX60L, LAT2, ARRB2, PADI4, CXCR2, FPR2, KCNH7, TNFSF8,
TREML2, C16orf54, GLT1D1, NFAM1, ADGRE2, SELL, B9D2, TYROBP, HBA2, ALOX5AP, REM2, LINC01271, RGL4, H2BC4, ARHGAP25, RALB, MILR1, CR1, FAM157A, PPM1M, FAM151B, ITGAX, CSF3R, LILRA6, GMIP
